Organism: Homo sapiens
Source: Gene Ontology annotations
Aspect: biological process
Evidence codes: IDA direct assay; IEA electronic annotation; ISS sequence or structural similarity

Genes annotated directly (3):
- CDK9 (cyclin dependent kinase 9): involved in, IDA PMID:29335245
- SIRT6 (sirtuin 6): involved in, ISS; IEA
- VRK1 (VRK serine/threonine kinase 1): involved in, IDA PMID:33076429

GO term: positive regulation of protein localization to chromatin
Any process that activates or increases the frequency, rate or extent of protein localization to chromatin.
Identifier: GO:0120187
Synonyms: positive regulation of protein localisation to chromatin
Parent terms: is a positive regulation of protein localization; is a regulation of protein localization to chromatin
Regulates: positively regulates protein localization to chromatin
